cellular response to carbon dioxide
Caenorhabditis elegans, Gene Ontology annotations

Any process that results in a change in state or activity of a cell (in terms of movement, secretion, enzyme production, gene expression, etc.) as a result of a carbon dioxide (CO2) stimulus.

Identifier: GO:0071244
Parent terms: is a response to carbon dioxide; is a cellular response to oxygen-containing compound
Aspect: biological process
Evidence codes: IMP mutant phenotype

Genes annotated directly (6):
- egl-21 (Carboxypeptidase E): involved in, IMP PMID:25101962
- flp-16 (GQTFVRF-amide): involved in, IMP PMID:25101962
- hid-1 (Protein HID1): involved in, IMP PMID:25101962
- nlp-1 (Neuropeptide-like protein 1): involved in, IMP PMID:25101962
- nlp-14 (Neuropeptide-Like Protein): involved in, IMP PMID:25101962
- unc-31 (Calcium-dependent secretion activator): involved in, IMP PMID:25101962
